Roberts syndrome
Danio rerio, Alliance of Genome Resources disease annotations

A syndrome characterized by tetraphocomelia, craniofacial anomalies, growth retardation, intellectual disability, and cardiac and renal abnormalities that has material basis in homozygous or compound heterozygous mutation in the ESCO2 gene on chromosome 8p21.1.

Identifier: DOID:5325
Synonyms: Appelt-Gerken-Lenz syndrome; hypomelia hypotrichosis facial hemangioma syndrome; long bone deficiencies associated with cleft lip-palate; pseudothalidomide syndrome; RBS; Roberts-SC phocomelia syndrome
Parent terms: is a autosomal recessive disease; is a syndrome; is a Ectromelia; is a Hypertelorism; is a Craniofacial Abnormalities
Evidence codes: IEA electronic annotation; TAS traceable author statement

Associated genes (7):
- esco1 (establishment of sister chromatid cohesion N-acetyltransferase 1): implicated via orthology, IEA based on ECO1 (Sce)
- esco2 (establishment of sister chromatid cohesion N-acetyltransferase 2): implicated, TAS PMID:24098154; TAS PMID:21637801; TAS (hi2865Tg) PMID:24098154; 1 more | implicated via orthology, IEA based on ECO1 (Sce), ESCO2 (Hsa)
- rad21a (RAD21 cohesin complex component a): implicated via orthology, IEA based on MCD1 (Sce)
- rad21b (RAD21 cohesin complex component b): implicated via orthology, IEA based on MCD1 (Sce)
- rad21l1 (RAD21 cohesin complex component like 1): implicated via orthology, IEA based on MCD1 (Sce)
- sec23a (Sec23 homolog A, coat complex II component): implicated via orthology, IEA based on SEC23 (Sce)
- sec23b (SEC23 homolog B, coat complex II component): implicated via orthology, IEA based on SEC23 (Sce)
